Organism: Homo sapiens
Source: Enrichr library Rummagene transcription factors
Set type: gene sets mined from supplementary tables of open-access papers
Resource: https://rummagene.com/

Genes (114):
- SLC20A2 (solute carrier family 20 member 2)
- SMIM3 (small integral membrane protein 3)
- SHOX2 (SHOX homeobox 2)
- FCHSD2 (FCH and double SH3 domains 2)
- ZNF516 (zinc finger protein 516)
- NSMAF (neutral sphingomyelinase activation associated factor)
- INPP5A (inositol polyphosphate-5-phosphatase A)
- JMJD1C (jumonji domain containing 1C)
- ANP32CP (acidic nuclear phosphoprotein 32 family member C, pseudogene)
- SATB1 (SATB homeobox 1)
- DOK2 (docking protein 2)
- ARID1B (AT-rich interaction domain 1B)
- PAN3 (poly(A) specific ribonuclease subunit PAN3)
- RAB27A (RAB27A, member RAS oncogene family)
- MACROH2A1 (macroH2A.1 histone)
- PSMA1 (proteasome 20S subunit alpha 1)
- LRRC8C (leucine rich repeat containing 8 VRAC subunit C)
- FLT3 (fms related receptor tyrosine kinase 3)
- DOCK8 (dedicator of cytokinesis 8)
- AMD1 (adenosylmethionine decarboxylase 1)
- ZEB2 (zinc finger E-box binding homeobox 2)
- KCNN2 (potassium calcium-activated channel subfamily N member 2)
- RREB1 (ras responsive element binding protein 1)
- LAMP5 (lysosome associated membrane protein 5)
- LYN (LYN proto-oncogene, Src family tyrosine kinase)
- STAM2 (signal transducing adaptor molecule 2)
- GNAQ (G protein subunit alpha q)
- BAZ2B (bromodomain adjacent to zinc finger domain 2B)
- CNST (consortin, connexin sorting protein)
- LRRC8D (leucine rich repeat containing 8 VRAC subunit D)
- BCL2 (BCL2 apoptosis regulator)
- PLAC8 (placenta associated 8)
- APOLD1 (apolipoprotein L domain containing 1)
- FRY (FRY microtubule binding protein)
- UBP1 (upstream binding protein 1)
- ELF1 (E74 like ETS transcription factor 1)
- IKZF1 (IKAROS family zinc finger 1)
- UGCG (UDP-glucose ceramide glucosyltransferase)
- SAFB (scaffold attachment factor B)
- FOXP1 (forkhead box P1)
- PDE4DIP (phosphodiesterase 4D interacting protein)
- RNASEH2B (ribonuclease H2 subunit B)
- GPR160 (G protein-coupled receptor 160)
- MRPL33 (mitochondrial ribosomal protein L33)
- IRF8 (interferon regulatory factor 8)
- SLC44A1 (solute carrier family 44 member 1)
- RNF170 (ring finger protein 170)
- FOXP2 (forkhead box P2)
- ZMYND11 (zinc finger MYND-type containing 11)
- RABGAP1L (RAB GTPase activating protein 1 like)
- HNRNPF (heterogeneous nuclear ribonucleoprotein F)
- PDE7A (phosphodiesterase 7A)
- PTEN (phosphatase and tensin homolog)
- SPEN (spen family transcriptional repressor)
- CPEB2 (cytoplasmic polyadenylation element binding protein 2)
- NRDC (nardilysin convertase)
- RUNX1 (RUNX family transcription factor 1)
- RAB2A (RAB2A, member RAS oncogene family)
- NUMB (NUMB endocytic adaptor protein)
- CDK13 (cyclin dependent kinase 13)
- STK24 (serine/threonine kinase 24)
- RUNX2 (RUNX family transcription factor 2)
- SNX5 (sorting nexin 5)
- MEIS1 (Meis homeobox 1)
- CD70 (CD70 molecule)
- ITGA4 (integrin subunit alpha 4)
- RCC1 (regulator of chromosome condensation 1)
- SENP6 (SUMO specific peptidase 6)
- SFMBT2 (Scm like with four mbt domains 2)
- GFI1 (growth factor independent 1 transcriptional repressor)
- MYB (MYB proto-oncogene, transcription factor)
- SMC4 (structural maintenance of chromosomes 4)
- CELF2 (CUGBP Elav-like family member 2)
- CDK6 (cyclin dependent kinase 6)
- ABHD15 (abhydrolase domain containing 15)
- MAP3K1 (mitogen-activated protein kinase kinase kinase 1)
- LRRC27 (leucine rich repeat containing 27)
- HPS4 (HPS4 biogenesis of lysosomal organelles complex 3 subunit 2)
- PBX3 (PBX homeobox 3)
- PARP8 (poly(ADP-ribose) polymerase family member 8)
- MEF2C (myocyte enhancer factor 2C)
- CSMD3 (CUB and Sushi multiple domains 3)
- SMAP2 (small ArfGAP2)
- ZC3HAV1 (zinc finger CCCH-type containing, antiviral 1)
- ANXA11 (annexin A11)
- LSM1 (LSM1 homolog, mRNA degradation associated)
- LPXN (leupaxin)
- CHSY1 (chondroitin sulfate synthase 1)
- PHLPP1 (PH domain and leucine rich repeat protein phosphatase 1)
- HIPK3 (homeodomain interacting protein kinase 3)
- NKIRAS2 (NFKB inhibitor interacting Ras like 2)
- NUSAP1 (nucleolar and spindle associated protein 1)
- ANP32A (acidic nuclear phosphoprotein 32 family member A)
- FBXO11 (F-box protein 11)
- PTPN6 (protein tyrosine phosphatase non-receptor type 6)
- BCL11A (BCL11 transcription factor A)
- DRC8 (dynein regulatory complex subunit 8)
- ARID2 (AT-rich interaction domain 2)
- PTTG1IP (PTTG1 interacting protein)
- LYST (lysosomal trafficking regulator)
- MBNL1 (muscleblind like splicing regulator 1)
- DENND1B (DENN domain containing 1B)
- PRC1 (protein regulator of cytokinesis 1)
- HERPUD2 (HERPUD family member 2)
- FAM78A (family with sequence similarity 78 member A)
- NUDT5 (nudix hydrolase 5)
- HIPK1 (homeodomain interacting protein kinase 1)
- TCF4 (transcription factor 4)
- REEP3 (receptor accessory protein 3)
- ATP5F1A (ATP synthase F1 subunit alpha)
- BAHCC1 (BAH domain and coiled-coil containing 1)
- EMB (embigin)
- NDUFC1 (NADH:ubiquinone oxidoreductase subunit C1)
- IGF2BP2 (insulin like growth factor 2 mRNA binding protein 2)

Gene list: PMC5263239-mmc2.xls-MV4 11 - MLL-AF4-Spreading Targets Gene Names 129 Unique KMT2A
Study: PMC5263239
